Organism: Homo sapiens
Source: Enrichr library Azimuth 2023
Set type: marker genes of a cell type
Resource: https://azimuth.hubmapconsortium.org/

Genes (9):
- MANF (mesencephalic astrocyte derived neurotrophic factor)
- TNFRSF17 (TNF receptor superfamily member 17)
- XBP1 (X-box binding protein 1)
- POU2AF1 (POU class 2 homeobox associating factor 1)
- SEC11C (SEC11 homolog C, signal peptidase complex subunit)
- SSR4 (signal sequence receptor subunit 4)
- DERL3 (derlin 3)
- HSP90B1 (heat shock protein 90 beta family member 1)
- PRDX4 (peroxiredoxin 4)

Set: Lung v1-L2-Plasma
